Organism: Homo sapiens
Source: miEAA, NPInter mature

microRNAs (84):
- hsa-miR-4293
- hsa-miR-33a-3p
- hsa-miR-323b-3p
- hsa-miR-214-3p
- hsa-miR-33b-3p
- hsa-miR-125b-5p
- hsa-miR-28-3p
- hsa-miR-186-3p
- hsa-miR-888-3p
- hsa-miR-339-3p
- hsa-miR-524-3p
- hsa-miR-3122
- hsa-miR-342-3p
- hsa-miR-520g-3p
- hsa-miR-5590-3p
- hsa-miR-199b-3p
- hsa-miR-1281
- hsa-miR-4644
- hsa-miR-9-5p
- hsa-miR-323a-3p
- hsa-miR-125a-3p
- hsa-miR-4301
- hsa-miR-346
- hsa-miR-582-3p
- hsa-miR-3143
- hsa-miR-30e-3p
- hsa-miR-3148
- hsa-miR-520h
- hsa-miR-155-3p
- hsa-miR-199a-3p
- hsa-miR-30d-3p
- hsa-miR-134-5p
- hsa-miR-149-3p
- hsa-miR-3129-5p
- hsa-miR-103b
- hsa-miR-30a-3p
- hsa-miR-154-3p
- hsa-miR-143-3p
- hsa-miR-23c
- hsa-miR-9-3p
- hsa-miR-181b-3p
- hsa-miR-217-5p
- hsa-miR-4263
- hsa-miR-520d-3p
- hsa-miR-6504-3p
- hsa-miR-659-3p
- hsa-miR-193b-3p
- hsa-miR-487a-3p
- hsa-miR-339-5p
- hsa-miR-23a-3p
- hsa-miR-548c-3p
- hsa-miR-3164
- hsa-miR-4286
- hsa-miR-1272
- hsa-miR-1248
- hsa-miR-1252-5p
- hsa-miR-758-3p
- hsa-miR-4277
- hsa-miR-3118
- hsa-miR-605-5p
- hsa-miR-4323
- hsa-miR-222-3p
- hsa-miR-4262
- hsa-miR-103a-2-5p
- hsa-miR-148b-3p
- hsa-miR-764
- hsa-miR-23b-3p
- hsa-miR-376b-3p
- hsa-miR-296-3p
- hsa-miR-561-3p
- hsa-miR-4319
- hsa-miR-331-3p
- hsa-miR-376a-3p
- hsa-miR-550a-5p
- hsa-miR-493-5p
- hsa-miR-130a-3p
- hsa-miR-4305
- hsa-miR-409-5p
- hsa-miR-501-3p
- hsa-miR-3064-3p
- hsa-miR-377-3p
- hsa-miR-502-5p
- hsa-miR-499a-3p
- hsa-miR-489-3p

microRNA set: PGRMC2
